GO term: carbon-oxygen lyase activity, acting on polysaccharides
Species: Aspergillus nidulans FGSC A4
Database: Gene Ontology annotations
Description: Catalysis of the cleavage of a carbon-oxygen bond by the elimination of an alcohol from a polysaccharide.
Identifier: GO:0016837
Parent terms: is a carbon-oxygen lyase activity
Child terms with annotated genes: pectate lyase activity (14); rhamnogalacturonan alpha-L-rhamnopyranosyl-(1->4)-alpha-D-galactopyranosyluronide lyase activity (1); pectin lyase activity (5); rhamnogalacturonan endolyase activity (4)
Aspect: molecular function
Evidence codes: IBA biological aspect of ancestor; IDA direct assay; IEA electronic annotation

Genes annotated directly (4):
- ANIA_02537 (putative pectate lyase): enables, IBA; IEA
- ANIA_03950 (protein rglD): enables, IBA; IEA
- rglA (rhamnogalacturonate lyase B): enables, IDA PMID:16844780; IBA; IEA
- rglB (protein rglB): enables, IDA PMID:16844780

Further genes annotated to more specific terms (15):
- pelA
- plyE
- rglC
- pelC
- rhgA
- pelB
- plyG
- pelD
- plyD
- plyC (protein plyC)
- pelF
- plyH
- plyF
- plyB
- plyA
